Organism: Caenorhabditis elegans
Source: WormEnrichr library GO Biological Process AutoRIF
Set type: genes linked to the term through PubMed papers that mention both

Genes (135):
aak-2, acs-20, age-1, ajm-1, apm-3, arf-6, atfs-1, C30H6.8, catp-5, catp-6, catp-7, cccp-1, ccpp-1, ced-1, ced-2, ced-5, ceh-23, cep-1, chn-1, chup-1, crtc-1, ctl-1, cup-5, cyp-23A1, daf-16,
daf-2, daf-4, dhc-1, dlk-1, dyn-1, ehbp-1, ehs-1, eva-1, exc-4, exc-9, exl-1, fan-1, fath-1, flcn-1, fpn-1.1, ftn-1, glb-1, glo-1, glo-3, glo-4, glod-4, glr-1, gst-14, hal-3, hgrs-1,
hlh-30, hsf-1, hsp-16.2, ina-1, isp-1, lars-1, lbp-3, lig-4, lmp-1, lrk-1, lyst-1, madd-3, madd-4, mai-1, mai-2, mdl-1, mdt-28, mel-28, mev-1, mif-3, mig-14, miro-1, misc-1, mlt-2, mlt-3,
mlt-4, mml-1, mtcu-1, mtcu-2, mttu-1, mxl-2, myrf-1, myrf-2, nekl-2, nekl-3, nrde-3, pmk-3, pnp-1, rab-10, rab-35, rab-5, rab-6.1, rab-6.2, rab-7, rad-51, rme-4, rme-8, rrf-1, sek-1, sek-3,
sep-1, sgk-1, skn-1, slc-25A37, sma-6, snb-1, snx-1, snx-3, sod-3, sod-5, sun-1, syx-4, tba-6, tbc-10, tiar-2, trak-1, trx-3, ttll-11, txl-1, ubc-18, ubc-20, ubc-22, ucr-11, unc-23, unc-40,
unc-64, unc-68, unc-83, unc-84, vab-3, vit-2, vps-33.1, vps-33.2, vps-35, zyg-12

Gene set: intracellular protein transport (GO:0006886)
